Organism: Homo sapiens
Source: Enrichr library DisGeNET
Set type: genes associated with a disease
Resource: https://www.disgenet.org

Genes (83):
- HEPH (hephaestin)
- SLC11A2 (solute carrier family 11 member 2)
- MCIDAS (multiciliate differentiation and DNA synthesis associated cell cycle protein)
- B2M (beta-2-microglobulin)
- TLR4 (toll like receptor 4)
- BMP6 (bone morphogenetic protein 6)
- HFE (homeostatic iron regulator)
- VPS13A (vacuolar protein sorting 13 homolog A)
- EPO (erythropoietin)
- TSPYL2 (TSPY like 2)
- FTH1 (ferritin heavy chain 1)
- MPO (myeloperoxidase)
- HAMP (hepcidin antimicrobial peptide)
- TIMP1 (TIMP metallopeptidase inhibitor 1)
- SUCNR1 (succinate receptor 1)
- ATP12A (ATPase H+/K+ transporting non-gastric alpha2 subunit)
- IL10 (interleukin 10)
- ALB (albumin)
- TFR2 (transferrin receptor 2)
- FTL (ferritin light chain)
- GAST (gastrin)
- BMAL1 (basic helix-loop-helix ARNT like 1)
- CALR (calreticulin)
- SLC40A1 (solute carrier family 40 member 1)
- HJV (hemojuvelin BMP co-receptor)
- HLA-F (major histocompatibility complex, class I, F)
- CD68 (CD68 molecule)
- CYBRD1 (cytochrome b reductase 1)
- IGHG3 (immunoglobulin heavy constant gamma 3 (G3m marker))
- ALAS2 (5'-aminolevulinate synthase 2)
- NUP42 (nucleoporin 42)
- UBL3 (ubiquitin like 3)
- TMPRSS6 (transmembrane serine protease 6)
- SHBG (sex hormone binding globulin)
- FOXC2 (forkhead box C2)
- UROD (uroporphyrinogen decarboxylase)
- HLA-A (major histocompatibility complex, class I, A)
- SOD1 (superoxide dismutase 1)
- AICDA (activation induced cytidine deaminase)
- TRIM31 (tripartite motif containing 31)
- CCL2 (C-C motif chemokine ligand 2)
- MDM2 (MDM2 proto-oncogene)
- TP53 (tumor protein p53)
- TF (transferrin)
- HMOX1 (heme oxygenase 1)
- GPT (glutamic--pyruvic transaminase)
- COX8A (cytochrome c oxidase subunit 8A)
- CDAN1 (codanin 1)
- HLA-H (major histocompatibility complex, class I, H (pseudogene))
- IREB2 (iron responsive element binding protein 2)
- SMAD7 (SMAD family member 7)
- IL6 (interleukin 6)
- MMP2 (matrix metallopeptidase 2)
- HP (haptoglobin)
- PGF (placental growth factor)
- ALAD (aminolevulinate dehydratase)
- FXN (frataxin)
- LINC01194 (long independently transcribed non-coding RNA 1194)
- SOD2 (superoxide dismutase 2)
- F5 (coagulation factor V)
- IGFALS (insulin like growth factor binding protein acid labile subunit)
- CP (ceruloplasmin)
- SEC23B (SEC23 homolog B, COPII component)
- TNF (tumor necrosis factor)
- ELANE (elastase, neutrophil expressed)
- S100A9 (S100 calcium binding protein A9)
- APOE (apolipoprotein E)
- GDF15 (growth differentiation factor 15)
- MMP3 (matrix metallopeptidase 3)
- IFNG (interferon gamma)
- HLA-C (major histocompatibility complex, class I, C)
- ACO1 (aconitase 1)
- ALDH2 (aldehyde dehydrogenase 2 family member)
- SLC46A1 (solute carrier family 46 member 1)
- HLA-B (major histocompatibility complex, class I, B)
- UBE2D1 (ubiquitin conjugating enzyme E2 D1)
- TFRC (transferrin receptor)
- TBP (TATA-box binding protein)
- AKR1D1 (aldo-keto reductase family 1 member D1)
- BMP2 (bone morphogenetic protein 2)
- ZKSCAN8 (zinc finger with KRAB and SCAN domains 8)
- SERPINA1 (serpin family A member 1)
- GAPDH (glyceraldehyde-3-phosphate dehydrogenase)

Gene list: Hemochromatosis
